Organism: Homo sapiens
Source: miEAA, miRTarBase mature

microRNAs (7):
hsa-miR-96-5p, hsa-miR-346, hsa-miR-615-3p, hsa-miR-221-3p, hsa-miR-101-3p, hsa-miR-133b, hsa-miR-133a-3p

microRNA set: PRDM16
